acyl-phosphate glycerol-3-phosphate acyltransferase activity
Escherichia coli K-12, Gene Ontology annotations

Catalysis of the reaction: acyl phosphate + sn-glycerol 3-phosphate = 1-acyl-sn-glycerol 3-phosphate + orthophosphate.

Identifier: GO:0043772
Synonyms: acyl-phosphate:glycerol-3-phosphate acyltransferase activity; acylphosphate glycerol-3-phosphate acyltransferase activity; acylphosphate:glycerol-3-phosphate acyltransferase activity
Parent terms: is a acyltransferase activity, transferring groups other than amino-acyl groups
Aspect: molecular function
Evidence codes: IEA electronic annotation

Genes annotated directly (1):
- plsY (putative glycerol-3-phosphate acyltransferase): enables, IEA
